# Vaccinia virus Ankara 78.7k Ankyrin repeat protein f3

Organism: Homo sapiens
Source: Enrichr library Virus-Host PPI P-HIPSTer 2020
Set type: human proteins that interact, or are predicted to interact, with a virus or viral protein
Resource: http://phipster.org/

Genes (131):
ANKRD36B, SOWAHD, KIDINS220, CDK1, YWHAH, PPP1CC, GABPB1, SHANK1, ANKRD65, ASB14, ASB15, SUMO2, ANKRD28, ESPN, ERBB3, TUBB2A, ASB7, TANC1, RNASEL, ANKRD30BL, CDK4, GRK5, UBC, BRCA1, ANKRD2,
ESR1, CASP3, ANKRD20A3P, RAD23B, USH1G, STAT3, ANKRD20A1, ASB3, FEM1A, YWHAE, ANKRD49, TRPA1, ESPNL, POTEG, ANKRD36C, ANKFY1, ANKRD44, ANKRD34C, MIB1, EP300, NOTCH1, NFKB1, ANKRD34B, PRKAA1, PRICKLE1,
LRRK2, POTEJ, ANKRD20A2P, STAT1, TANC2, ANKRD61, ASB18, ANKRD55, SFN, YWHAG, PPP1R12B, PRKACA, UACA, SRC, ANKRD16, ANKRD1, POTEH, TP53, OSBPL1A, NFKBIA, ANKRD20A8P, PPP1R13B, ANKRD23, TRIM28, ANKDD1A,
POTEM, ERBB2, AGAP1, MAPK3, PPP1R16B, ANKRD66, ANKRD31, ANKDD1B, ANKRD29, ANKRD24, ASB4, CDKN2A, MSN, TUBB4B, NOTCH4, VARS1, GSK3B, ANKRD26P1, ANKRD50, PLA2G6, GABPB2, ANKRD37, STK25, A8MYG8, PLK1,
FEM1C, ANKRD34A, ANKRD39, POTEE, ERBB4, RELA, CASP8, ANKS4B, ANKIB1, HSPA4, ANKEF1, ASB11, ASB16, CDK2, ANKRD35, YWHAQ, PPP1R12A, FN1, YWHAZ, MIB2, RIPK4, BAG3, GRB2, EZR, ASB12,
TNKS2, ANKS6, GIT2, ANKRD18B, CASKIN1, YWHAB
